adult thoracic spiracle
Drosophila melanogaster, Alliance of Genome Resources curated wild-type expression

A spiracle of the adult thorax. There are 2 pairs of these, in segments T2 and T3. Each has a two lipped external rim that can be closed by the action of an associated spiracular occlusor muscle (FBbt:00013335).

Identifier: FBbt:00014814
Parent terms: is a adult spiracle; part of adult thoracic segment

Genes expressed here (1):
- L (Lobe): (adult stage, RNA in situ) PMID:17323106
